# glioma

Organism: Homo sapiens
Source: Harmonizome dataset GAD Gene-Disease Associations
Set type: disease
Association: gene-disease associations curated from genetic association studies
Measurement: genetic association by data aggregation from genome-wide association and other genetic association studies

A cell type cancer that has_material_basis_in glial cells and is located_in brain or located_in spine. (Human Disease Ontology, DOID_3070)

Genes (17):
CASP8, CCDC26, CDKN2A, CDKN2B, EGF, EGFR, ERCC1, ERCC2, PHLDB1, PTEN, RTEL1, SLIT2, SPP1, TERT, TP53, VEGFA, WRN
